Organism: Homo sapiens
Source: DisGeNET, all sources
Class: Disease or Syndrome

Score 0.3 or more (2):
CAPN1 MOG

Score 0.1 to 0.3 (3):
AQP4, POLG, TK2

Score below 0.1, mostly text-mined (74):
- PLXNA2 (plexin A2)
- TNF (tumor necrosis factor)
- CSF2 (colony stimulating factor 2)
- HLA-DRB1 (major histocompatibility complex, class II, DR beta 1)
- LAMC2 (laminin subunit gamma 2)
- CAT (catalase)
- CD19 (CD19 molecule)
- CUX1 (cut like homeobox 1)
- HCRT (hypocretin neuropeptide precursor)
- HLA-DQB1 (major histocompatibility complex, class II, DQ beta 1)
- HLA-DRB5 (major histocompatibility complex, class II, DR beta 5)
- IFNG (interferon gamma)
- IL4 (interleukin 4)
- IL10 (interleukin 10)
- MBP (myelin basic protein)
- NFKB2 (nuclear factor kappa B subunit 2)
- OAS3 (2'-5'-oligoadenylate synthetase 3)
- PMEL (premelanosome protein)
- SART3 (spliceosome associated factor 3, U4/U6 recycling protein)
- TPX2 (TPX2 microtubule nucleation factor)
- SND1 (staphylococcal nuclease and tudor domain containing 1)
- ASCC2 (activating signal cointegrator 1 complex subunit 2)
- HT (Hashimoto thyroiditis)
- APOE (apolipoprotein E)
- FAS (Fas cell surface death receptor)
- AVPR2 (arginine vasopressin receptor 2)
- BDNF (brain derived neurotrophic factor)
- CD14 (CD14 molecule)
- CD27 (CD27 molecule)
- CISH (cytokine inducible SH2 containing protein)
- CCR5 (C-C motif chemokine receptor 5)
- CNR1 (cannabinoid receptor 1)
- EDN1 (endothelin 1)
- GABPA (GA binding protein transcription factor subunit alpha)
- GFAP (glial fibrillary acidic protein)
- GSTM1 (glutathione S-transferase mu 1)
- GSTT1 (glutathione S-transferase theta 1)
- HLA-A (major histocompatibility complex, class I, A)
- HLA-DQA1 (major histocompatibility complex, class II, DQ alpha 1)
- IL17A (interleukin 17A)
- ITGB3 (integrin subunit beta 3)
- MAG (myelin associated glycoprotein)
- MAP3K5 (mitogen-activated protein kinase kinase kinase 5)
- MIF (macrophage migration inhibitory factor)
- MMP2 (matrix metallopeptidase 2)
- MMP9 (matrix metallopeptidase 9)
- MTR (5-methyltetrahydrofolate-homocysteine methyltransferase)
- NEFH (neurofilament heavy chain)
- NEFL (neurofilament light chain)
- NFE2L2 (NFE2 like bZIP transcription factor 2)
- CLDN11 (claudin 11)
- PLA2G1B (phospholipase A2 group IB)
- PLA2G2A (phospholipase A2 group IIA)
- PRKCD (protein kinase C delta)
- OPN1LW (opsin 1, long wave sensitive)
- REN (renin)
- SDC1 (syndecan 1)
- STAT1 (signal transducer and activator of transcription 1)
- TG (thyroglobulin)
- TPO (thyroid peroxidase)
- PHLDA2 (pleckstrin homology like domain family A member 2)
- PLA2G6 (phospholipase A2 group VI)
- CXCL13 (C-X-C motif chemokine ligand 13)
- MLC1 (modulator of VRAC current 1)
- POU2F3 (POU class 2 homeobox 3)
- RASL12 (RAS like family 12)
- RASD1 (ras related dexamethasone induced 1)
- IL17D (interleukin 17D)
- DPYSL5 (dihydropyrimidinase like 5)
- RTN4R (reticulon 4 receptor)
- LINGO1 (leucine rich repeat and Ig domain containing 1)
- RBM45 (RNA binding motif protein 45)
- IL27 (interleukin 27)
- MARCHF11 (membrane associated ring-CH-type finger 11)

Disease: Optic Neuritis
UMLS: C0029134
